microRNA set: HILPDA
Species: Homo sapiens
Database: miEAA, miRTarBase mature

microRNAs (17):
hsa-miR-3934-5p, hsa-miR-296-3p, hsa-miR-6790-3p, hsa-miR-651-5p, hsa-miR-378a-5p, hsa-miR-5683, hsa-miR-640, hsa-miR-6821-3p, hsa-miR-125a-3p, hsa-miR-6778-3p, hsa-miR-764, hsa-miR-6876-5p, hsa-miR-150-5p, hsa-miR-1324, hsa-miR-1224-3p, hsa-miR-4476, hsa-miR-186-3p
